Set: PMC5364060-NIHMS808256-supplement-supp table1.xlsx-LG1 Pathways Down - Genes-Glycolysis
Species: Homo sapiens
Database: Enrichr library Rummagene signatures
Study: PMC5364060
Set type: gene sets mined from supplementary tables of open-access papers
Resource: https://rummagene.com/

Labelled down (47):
- KDELR3 (KDEL endoplasmic reticulum protein retention receptor 3)
- ELF3 (E74 like ETS transcription factor 3)
- TPI1 (triosephosphate isomerase 1)
- GNPDA1 (glucosamine-6-phosphate deaminase 1)
- ERO1A (endoplasmic reticulum oxidoreductase 1 alpha)
- ALDOA (aldolase, fructose-bisphosphate A)
- G6PD (glucose-6-phosphate dehydrogenase)
- ZNF292 (zinc finger protein 292)
- PRPS1 (phosphoribosyl pyrophosphate synthetase 1)
- CENPA (centromere protein A)
- EXT2 (exostosin glycosyltransferase 2)
- SDC3 (syndecan 3)
- VLDLR (very low density lipoprotein receptor)
- B3GALT6 (beta-1,3-galactosyltransferase 6)
- SLC35A3 (solute carrier family 35 member A3)
- B4GALT1 (beta-1,4-galactosyltransferase 1)
- PC (pyruvate carboxylase)
- KIF2A (kinesin family member 2A)
- BIK (BCL2 interacting killer)
- PKM (pyruvate kinase M1/2)
- CHST12 (carbohydrate sulfotransferase 12)
- NDUFV3 (NADH:ubiquinone oxidoreductase subunit V3)
- PFKP (phosphofructokinase, platelet)
- BPNT1 (3'(2'), 5'-bisphosphate nucleotidase 1)
- PLOD1 (procollagen-lysine,2-oxoglutarate 5-dioxygenase 1)
- SDC2 (syndecan 2)
- CXCR4 (C-X-C motif chemokine receptor 4)
- IER3 (immediate early response 3)
- CHPF (chondroitin polymerizing factor)
- AURKA (aurora kinase A)
- DCN (decorin)
- GUSB (glucuronidase beta)
- SLC25A13 (solute carrier family 25 member 13)
- AKR1A1 (aldo-keto reductase family 1 member A1)
- NANP (N-acetylneuraminic acid phosphatase)
- P4HA2 (prolyl 4-hydroxylase subunit alpha 2)
- NASP (nuclear autoantigenic sperm protein)
- ARTN (artemin)
- MIF (macrophage migration inhibitory factor)
- HMMR (hyaluronan mediated motility receptor)
- FUT8 (fucosyltransferase 8)
- DSC2 (desmocollin 2)
- HDLBP (high density lipoprotein binding protein)
- STMN1 (stathmin 1)
- KIF20A (kinesin family member 20A)
- MPI (mannose phosphate isomerase)
- LHPP (phospholysine phosphohistidine inorganic pyrophosphate phosphatase)
